# IgE binding (GO:0019863)

Organism: Homo sapiens
Source: miEAA, GO Annotations indirect mature

microRNAs (3):
- hsa-miR-128-3p
- hsa-miR-744-5p
- hsa-miR-424-3p
